# anus

Organism: Mus musculus
Source: Alliance of Genome Resources curated wild-type expression
Aspect: anatomical structure

Genes expressed here (1):
- Lgals7 (lectin, galactose binding, soluble 7): (TS24, RNA in situ) PMID:10410902

Identifier: EMAPA:36791
Parent terms: part of anal region
